GO term: response to lipopolysaccharide
Species: Macaca mulatta
Database: Gene Ontology annotations
Description: Any process that results in a change in state or activity of an organism (in terms of movement, secretion, enzyme production, gene expression, etc.) as a result of a lipopolysaccharide stimulus; lipopolysaccharide is a major component of the cell wall of gram-negative bacteria.
Identifier: GO:0032496
Synonyms: response to LPS
Parent terms: is a response to molecule of bacterial origin; is a response to lipid; is a response to oxygen-containing compound
Child terms with annotated genes: detection of lipopolysaccharide (5); cellular response to lipopolysaccharide (100)
Aspect: biological process
Evidence codes: IBA biological aspect of ancestor; IEA electronic annotation; ISS sequence or structural similarity

Genes annotated directly (4):
- HMGB2 (high mobility group box 2): involved in, IEA; ISS
- NOS2 (nitric oxide synthase 2): involved in, IBA; IEA
- F2R (coagulation factor II thrombin receptor): involved in, ISS
- A0A5F7ZLK6: involved in, IBA; IEA

Genes annotated directly: involved in, IEA (41):
ADAM17, BCL10, CCR7, CD6, CEBPB, CPS1, CYP27B1, E2F1, ERBIN, FBXO3, FER, FOXP1, GCH1, IFNAR1, IL12A, IL1B, IL23R, IRAK1, IRAK3, LBP, LOC706568, MAPKAPK2, MAPKAPK3, NOCT, NQO1,
NXPE3, OTUD5, PELI1, RAC1, RPS6KA3, SLPI, SMAD6, SNCA, SRR, TAB2, TIRAP, TNF, TNFRSF11A, TRIB1, TRIM6, XIAP

Genes annotated directly: involved in, IBA (4):
- NOS1 (nitric oxide synthase 1)
- NOS3 (nitric oxide synthase 3)
- PALM3 (paralemmin 3)
- S100A8 (S100 calcium binding protein A8)

Further genes annotated to more specific terms (95):
RHOA NR4A1 CCL28 SHPK CHMP5 IRAK4 PLCG2 XBP1 TRAF6 TNFRSF1A PLSCR3 JAK2 CXCL8 MTDH MMP8 PPBP CX3CR1 TNIP2 IL38 PLSCR4 CCL27 CXCL13 CD200 TNFRSF1B NFKBIB
GFI1 CXCL10 NUGGC IL36RN TNIP1 PLAA SERPINE1 TNFAIP3 ANKRD1 PF4 CD14 ZC3H12A NR1H3 CXCL6 ADAM9 IL10 TRIM41 IL36G RARA GSK3B CDC73 PYCARD SBNO2 TNFSF4 BPI
NR1H4 HAVCR2 ABCA1 TICAM1 PF4V1 ZFP36 IL1A RELA IL36A TNIP3 IL37 LDOC1 NFKBIL1 ACOD1 WNT5A VIM CD180 AKAP8 AXL NOD2 LY96 NLRP7 NFKB1 PDCD4 CTSG
CCR5 PAF1 SPI1 TREM2 LOC701946 PPM1E STAP1 STAT1 MALT1 NR1D1 DAB2IP NLRP3 CACTIN CXCL9 CTR9 IRAK2 SCARB1 IL36B IL18 TLR4
